Set: Congenital central hypoventilation syndrome
Species: Homo sapiens
Database: Enrichr library Rare Diseases AutoRIF Gene Lists
Set type: genes associated with a disease
Resource: https://amp.pharm.mssm.edu/geneshot/

Genes (53):
- EDNRB (endothelin receptor type B)
- KY (kyphoscoliosis peptidase)
- BMP2 (bone morphogenetic protein 2)
- DBP (D-box binding PAR bZIP transcription factor)
- HPCAL1 (hippocalcin like 1)
- NTS (neurotensin)
- GPR4 (G protein-coupled receptor 4)
- TLX1 (T cell leukemia homeobox 1)
- PBX3 (PBX homeobox 3)
- CYP3A4 (cytochrome P450 family 3 subfamily A member 4)
- PITX2 (paired like homeodomain 2)
- MTM1 (myotubularin 1)
- ATOH1 (atonal bHLH transcription factor 1)
- MED1 (mediator complex subunit 1)
- MBP (myelin basic protein)
- MYO1H (myosin IH)
- GDNF (glial cell derived neurotrophic factor)
- ASCL1 (achaete-scute family bHLH transcription factor 1)
- TLX2 (T cell leukemia homeobox 2)
- EEF1A1 (eukaryotic translation elongation factor 1 alpha 1)
- MAL (mal, T cell differentiation protein (MAL blood group))
- EPO (erythropoietin)
- REN (renin)
- ECE1 (endothelin converting enzyme 1)
- BRAF (B-Raf proto-oncogene, serine/threonine kinase)
- PHOX2A (paired like homeobox 2A)
- EN1 (engrailed homeobox 1)
- RET (ret proto-oncogene)
- HP (haptoglobin)
- EGR2 (early growth response 2)
- PHOX2B (paired like homeobox 2B)
- GFRA1 (GDNF family receptor alpha 1)
- EDN3 (endothelin 3)
- CYP3A5 (cytochrome P450 family 3 subfamily A member 5)
- BDNF (brain derived neurotrophic factor)
- KCNK5 (potassium two pore domain channel subfamily K member 5)
- EDN1 (endothelin 1)
- NODAL (nodal growth differentiation factor)
- SRY (sex determining region Y)
- DBH (dopamine beta-hydroxylase)
- BCR (BCR activator of RhoGEF and GTPase)
- MECP2 (methyl-CpG binding protein 2)
- NEB (nebulin)
- FOS (Fos proto-oncogene, AP-1 transcription factor subunit)
- CREBBP (CREB binding lysine acetyltransferase)
- POLE (DNA polymerase epsilon, catalytic subunit)
- EPOR (erythropoietin receptor)
- TLX3 (T cell leukemia homeobox 3)
- CFTR (CF transmembrane conductance regulator)
- SOX10 (SRY-box transcription factor 10)
- TRIM11 (tripartite motif containing 11)
- RARA (retinoic acid receptor alpha)
- MPG (N-methylpurine DNA glycosylase)
